Cell Division: First embryonic mitosis WP1411
Caenorhabditis elegans, WormEnrichr library WikiPathways 2018

Set type: genes taking part in a curated pathway

Genes (118):
air-1, air-2, anc-1, ani-1, arp-1, atad-3, baf-1, ben-1, bir-1, bub-1, bub-3, cap-2, capg-2, cls-2, csc-1, cul-3, cyk-1, cyk-4, czw-1, dhc-1, dlc-1, dli-1, dnc-1, dnc-2, dnc-4,
dnc-5, dyci-1, dyrb-1, ect-2, emr-1, gip-1, gpb-1, gpc-2, hcp-1, hcp-2, hcp-3, hcp-4, hcp-6, him-1, him-10, icp-1, ima-2, kbp-1, kbp-2, kbp-3, kbp-4, kbp-5, kle-2, klp-19, klp-7,
knl-1, knl-2, knl-3, lem-2, let-502, let-754, let-92, let-99, lipt-1, lis-1, lmn-1, mbk-2, mdf-1, mdf-2, mel-11, mel-28, mis-12, mix-1, mlc-4, ndc-80, nmy-2, nud-1, par-5, pfd-2, pfd-3,
pfd-5, pfn-1, plk-1, pll-1, pola-1, pole-3, puf-3, rbx-1, rho-1, rod-1, san-1, sas-4, sas-5, sas-6, scc-1, scc-3, smc-3, smc-4, spd-1, spd-2, spd-5, sun-1, T16G12.1, tac-1, tba-1,
tba-2, tba-4, tbb-1, tbb-2, tbg-1, tim-1, txdc-9, unc-37, unc-59, unc-60, unc-61, unc-83, unc-84, Y19D2B.1, zen-4, zyg-1, zyg-12, zyg-9
